STX17 (Homo sapiens): relations recorded in curated interaction databases

STX17 interacts with A2M (BioGRID) [PMID 33961781]; A2ML1 (BioGRID) [PMID 33961781]; ACOX1 (BioGRID) [PMID 33961781]; ACP3 (BioGRID) [PMID 33961781]; ACP7 (BioGRID) [PMID 33961781]; ACSL3 (IntAct) [PMID 29549094]; AHNAK2 (BioGRID) [PMID 33961781]; AIFM1 (BioGRID) [PMID 33961781]; AKAP1 (BioGRID) [PMID 34079125]; AKR1B10 (BioGRID) [PMID 33961781]; ALB (BioGRID) [PMID 33961781]; ALDH1A3 (BioGRID) [PMID 33961781]; ALOX12B (BioGRID) [PMID 33961781]; ANXA1 (BioGRID) [PMID 33961781]; ANXA3 (BioGRID) [PMID 33961781]; APLNR (BioGRID) [PMID 33961781]; APOA1 (BioGRID) [PMID 33961781]; AQP3 (BioGRID) [PMID 33961781]; ARHGAP1 (BioGRID) [PMID 33961781]; ARHGDIB (BioGRID) [PMID 33961781]; ASPH (BioGRID) [PMID 33961781]; ATG14 (BioGRID) [PMID 25686604, 30584088, 31671609]; AURKA (IntAct/BioGRID) [PMID 24412244]; AZGP1 (BioGRID) [PMID 33961781]; BBOX1 (BioGRID) [PMID 33961781].
STX17 interacts with BCAP31 (BioGRID) [PMID 31671609]; BIRC6 (BioGRID) [PMID 29426817, 34354038]; BUB1 (IntAct/BioGRID) [PMID 24412244]; C3 (BioGRID) [PMID 33961781]; C4A (BioGRID) [PMID 33961781]; C5AR2 (IntAct/BioGRID) [PMID 28514442, 33961781]; CALML3 (BioGRID) [PMID 33961781]; CALML5 (BioGRID) [PMID 33961781]; CAPG (BioGRID) [PMID 33961781]; CAPN1 (BioGRID) [PMID 33961781]; CASP14 (BioGRID) [PMID 33961781]; CAST (BioGRID) [PMID 33961781]; CCNF (BioGRID) [PMID 36114006]; CD207 (BioGRID) [PMID 33961781]; CDH1 (IntAct/BioGRID) [PMID 24412244]; CDSN (BioGRID) [PMID 33961781]; CFH (BioGRID) [PMID 33961781]; CFTR (IntAct) [PMID 36012204]; CHI3L2 (BioGRID) [PMID 33961781]; CLDN10 (BioGRID) [PMID 33961781]; CLIC3 (BioGRID) [PMID 33961781]; CMPK1 (BioGRID) [PMID 33961781]; CMTM8 (BioGRID) [PMID 33961781]; CNPY3 (BioGRID) [PMID 36966971]; CP (BioGRID) [PMID 33961781].
STX17 interacts with CPA4 (BioGRID) [PMID 33961781]; CPM (BioGRID) [PMID 33961781]; CRABP2 (BioGRID) [PMID 33961781]; CRYAB (BioGRID) [PMID 33961781]; CRYBG1 (BioGRID) [PMID 33961781]; CTDSP1 (BioGRID) [PMID 33961781]; CTNNA1 (IntAct/BioGRID) [PMID 24412244]; CTNNBIP1 (BioGRID) [PMID 33961781]; CTSH (BioGRID) [PMID 33961781]; CTSV (BioGRID) [PMID 33961781]; DIPK2A (BioGRID) [PMID 31251111]; DLC1 (IntAct/BioGRID) [PMID 24412244]; DSG1 (BioGRID) [PMID 33961781]; DSG3 (BioGRID) [PMID 33961781]; DSP (BioGRID) [PMID 33961781]; DUSP14 (BioGRID) [PMID 33961781]; ECM1 (BioGRID) [PMID 33961781]; EDEM1 (BioGRID) [PMID 32423001]; EGFR (IntAct/BioGRID) [PMID 24412244]; EHD1 (BioGRID) [PMID 33961781]; EML2 (BioGRID) [PMID 33961781]; ENDOU (BioGRID) [PMID 33961781]; EPPK1 (BioGRID) [PMID 33961781]; EPS8L1 (BioGRID) [PMID 33961781]; EPS8L2 (BioGRID) [PMID 33961781].
STX17 interacts with EPX (BioGRID) [PMID 33961781]; EVPL (BioGRID) [PMID 33961781]; EYA3 (BioGRID) [PMID 27432908]; FAS (BioGRID) [PMID 34917906]; FCHSD1 (BioGRID) [PMID 33961781]; FFAR1 (BioGRID) [PMID 33961781]; FGA (BioGRID) [PMID 33961781]; FGB (BioGRID) [PMID 33961781]; FGG (BioGRID) [PMID 33961781]; FLG (BioGRID) [PMID 33961781]; FLG2 (BioGRID) [PMID 33961781]; GDPD3 (BioGRID) [PMID 33961781]; GDPGP1 (BioGRID) [PMID 35831314]; GFUS (BioGRID) [PMID 33961781]; GLTP (BioGRID) [PMID 33961781]; GM2A (BioGRID) [PMID 33961781]; GPBAR1 (BioGRID) [PMID 33961781]; GPR45 (BioGRID) [PMID 33961781]; GSDMA (BioGRID) [PMID 33961781]; GSDMC (BioGRID) [PMID 33961781]; GSN (BioGRID) [PMID 33961781]; H2AC20 (BioGRID) [PMID 33961781]; H3-7 (BioGRID) [PMID 33961781]; HAL (BioGRID) [PMID 33961781]; HAX1 (BioGRID) [PMID 33961781].
STX17 interacts with HBB (BioGRID) [PMID 33961781]; HEPHL1 (BioGRID) [PMID 33961781]; HIP1R (BioGRID) [PMID 33961781]; HMGCS1 (BioGRID) [PMID 33961781]; HMOX1 (BioGRID) [PMID 33961781]; HNF4A (BIND) [PMID 14988562]; HNRNPL (BioGRID) [PMID 28611215]; HP (BioGRID) [PMID 33961781]; HPSE (BioGRID) [PMID 33961781]; HPX (BioGRID) [PMID 33961781]; HSCB (IntAct/BioGRID) [PMID 28380382]; IGHM (BioGRID) [PMID 33961781]; IGLC2 (BioGRID) [PMID 33961781]; IGLL5 (BioGRID) [PMID 33961781]; IL18 (BioGRID) [PMID 33961781]; IL1RN (BioGRID) [PMID 33961781]; IL36G (BioGRID) [PMID 33961781]; IL36RN (BioGRID) [PMID 33961781]; IMPA2 (BioGRID) [PMID 33961781]; IQGAP1 (BioGRID) [PMID 33961781]; ISCA1 (BioGRID) [PMID 35831314]; ITPKC (BioGRID) [PMID 33961781]; ITPR3 (BioGRID) [PMID 33961781]; IVL (BioGRID) [PMID 33961781]; JUP (BioGRID) [PMID 33961781].
STX17 interacts with KCTD4 (BioGRID) [PMID 33961781]; KIF13B (BioGRID) [PMID 33961781]; KIF20A (BioGRID) [PMID 31586073]; KLK10 (BioGRID) [PMID 33961781]; KLK7 (BioGRID) [PMID 33961781]; KLK9 (BioGRID) [PMID 33961781]; KNG1 (BioGRID) [PMID 33961781]; KPRP (BioGRID) [PMID 33961781]; KRAS (IntAct/BioGRID) [PMID 24412244]; LCN2 (BioGRID) [PMID 33961781]; LCP1 (BioGRID) [PMID 33961781]; LGALS3 (BioGRID) [PMID 33961781]; LGALS7 (BioGRID) [PMID 33961781]; LGALS7B (BioGRID) [PMID 33961781]; LGALSL (BioGRID) [PMID 33961781]; MACROH2A1 (BioGRID) [PMID 33961781]; MAGEA8 (BioGRID) [PMID 33961781]; MAP1LC3B (BioGRID) [PMID 27791468]; MAP1LC3C (BioGRID) [PMID 31857374]; MAP2K4 (IntAct/BioGRID) [PMID 24412244]; MAPK13 (BioGRID) [PMID 33961781]; ME1 (BioGRID) [PMID 33961781]; MFSD4A (BioGRID) [PMID 33961781]; MGARP (BioGRID) [PMID 33961781]; MIS18A (BioGRID) [PMID 32296183].
STX17 interacts with MLH1 (IntAct/BioGRID) [PMID 24412244]; MLH3 (IntAct/BioGRID) [PMID 24412244]; MPO (BioGRID) [PMID 33961781]; MSH2 (IntAct/BioGRID) [PMID 24412244]; MVP (BioGRID) [PMID 33961781]; MYH14 (BioGRID) [PMID 33961781]; NAAA (BioGRID) [PMID 33961781]; NAGK (BioGRID) [PMID 33961781]; NAXD (BioGRID) [PMID 33961781]; NCCRP1 (BioGRID) [PMID 33961781]; NDRG1 (BioGRID) [PMID 33961781]; NDRG2 (BioGRID) [PMID 33961781]; NEU2 (BioGRID) [PMID 33961781]; NIBAN2 (BioGRID) [PMID 33961781]; NMRAL1 (BioGRID) [PMID 31796584]; NRAS (IntAct/BioGRID) [PMID 24412244]; NT5C3A (BioGRID) [PMID 33961781]; ODC1 (IntAct/BioGRID) [PMID 24412244]; ORM1 (BioGRID) [PMID 33961781]; PGM2 (BioGRID) [PMID 33961781]; PITHD1 (BioGRID) [PMID 33961781]; PKP1 (BioGRID) [PMID 33961781]; PKP3 (BioGRID) [PMID 33961781]; PLA2G4B (BioGRID) [PMID 33961781]; PLA2G4D (BioGRID) [PMID 33961781].
STX17 interacts with PLA2G4E (BioGRID) [PMID 33961781]; PLBD1 (BioGRID) [PMID 33961781]; PLEC (BioGRID) [PMID 33961781]; POF1B (BioGRID) [PMID 33961781]; PPL (BioGRID) [PMID 33961781]; PPM1E (IntAct/BioGRID) [PMID 27880917]; PPP1R13L (BioGRID) [PMID 33961781]; PPP2R5A (BioGRID) [PMID 33961781]; PPP2R5B (BioGRID) [PMID 33961781]; PREP (BioGRID) [PMID 33961781]; PSMB8 (BioGRID) [PMID 33961781]; PSMD10 (BioGRID) [PMID 33961781]; PSME2 (BioGRID) [PMID 33961781]; PTK6 (BioGRID) [PMID 33961781]; PTP4A2 (BioGRID) [PMID 36300783]; PTPN12 (IntAct/BioGRID) [PMID 24412244]; PTPN2 (BioGRID) [PMID 23006999]; PYCARD (BioGRID) [PMID 33961781]; RAB14 (BioGRID) [PMID 33961781]; RAB25 (BioGRID) [PMID 33961781]; RAB5A (BioGRID) [PMID 33961781]; RAB5B (BioGRID) [PMID 33961781]; RB1 (IntAct/BioGRID) [PMID 24412244]; RDH12 (BioGRID) [PMID 33961781]; RNASE7 (BioGRID) [PMID 33961781].
STX17 interacts with S100A7 (BioGRID) [PMID 33961781]; S100A7A (BioGRID) [PMID 33961781]; S100A9 (BioGRID) [PMID 33961781]; S1PR1 (BioGRID) [PMID 33961781]; SBSN (BioGRID) [PMID 33961781]; SCEL (BioGRID) [PMID 33961781]; SDR16C5 (BioGRID) [PMID 33961781]; SDR9C7 (BioGRID) [PMID 33961781]; SEC22B (BioGRID) [PMID 33961781]; SERPINA1 (BioGRID) [PMID 33961781]; SERPINA12 (BioGRID) [PMID 33961781]; SERPINA3 (BioGRID) [PMID 33961781]; SERPINB1 (BioGRID) [PMID 33961781]; SERPINB13 (BioGRID) [PMID 33961781]; SERPINB2 (BioGRID) [PMID 33961781]; SERPINB3 (BioGRID) [PMID 33961781]; SERPINB4 (BioGRID) [PMID 33961781]; SERPINB5 (BioGRID) [PMID 33961781]; SERPINB7 (BioGRID) [PMID 33961781]; SERPINB8 (BioGRID) [PMID 33961781]; SH3GL1 (BioGRID) [PMID 33961781]; SLC16A11 (IntAct) [PMID 28666119]; SLC1A1 (BioGRID) [PMID 33961781]; SLC2A1 (BioGRID) [PMID 33961781]; SLC2A8 (BioGRID) [PMID 33961781].
STX17 interacts with SMAD4 (IntAct/BioGRID) [PMID 24412244]; SMPD3 (BioGRID) [PMID 33961781]; SNAP23 (IntAct) [PMID 29549094]; SNAP29 (IntAct/DIP/BioGRID/HPRD) [PMID 9852078, 23217709, 25419848, 33422265, 33961781]; SNX3 (BioGRID) [PMID 33961781]; SQOR (BioGRID) [PMID 33961781]; SRC (IntAct/BioGRID) [PMID 24412244]; STAT3 (BioGRID) [PMID 33961781]; STK11 (IntAct/BioGRID) [PMID 24412244]; STX5 (BioGRID) [PMID 9094723]; SULT2B1 (BioGRID) [PMID 33961781]; TF (BioGRID) [PMID 33961781]; TGM1 (BioGRID) [PMID 33961781]; TGM3 (BioGRID) [PMID 33961781]; TGM5 (BioGRID) [PMID 33961781]; TJP2 (BioGRID) [PMID 33961781]; TLR2 (IntAct/BioGRID) [PMID 24412244]; TMCO3 (IntAct/BioGRID) [PMID 28514442, 33961781]; TMPRSS4 (BioGRID) [PMID 34709727]; TMPRSS5 (BioGRID) [PMID 33961781]; TPRG1 (BioGRID) [PMID 33961781]; TREX2 (BioGRID) [PMID 33961781]; TRIM25 (BioGRID) [PMID 33961781]; TRIM29 (BioGRID) [PMID 33961781]; TTC39B (BioGRID) [PMID 33961781].
STX17 interacts with TYMP (BioGRID) [PMID 33961781]; USE1 (BioGRID) [PMID 33961781]; VAMP5 (IntAct/BioGRID) [PMID 30833792, 33961781]; VAMP7 (BioGRID) [PMID 31251111]; VAMP8 (IntAct/DIP/BioGRID) [PMID 23217709, 25419848, 31251111, 33422265]; VIPR1 (BioGRID) [PMID 33961781]; VPS11 (IntAct/BioGRID) [PMID 24554770]; VPS16 (IntAct/BioGRID) [PMID 24554770]; VPS18 (IntAct/BioGRID) [PMID 24554770]; VPS33A (IntAct/BioGRID) [PMID 24554770]; VPS39 (IntAct/BioGRID) [PMID 24554770, 33422265]; VPS41 (IntAct/BioGRID) [PMID 24554770, 33422265]; VTI1B (IntAct) [PMID 23217709]; VWA5A (BioGRID) [PMID 33961781]; YOD1 (BioGRID) [PMID 33961781]; ZNF185 (BioGRID) [PMID 33961781]; ZRANB1 (BioGRID) [PMID 35944360].